Gene list: fragment
Species: Homo sapiens
Database: Harmonizome dataset GeneRIF Biological Term Annotations
Set type: biological term
Association: gene-biological term associations from literature-supported statements describing functions of genes
Measurement: association by literature curation

Genes (508):
A1BG, ACBD3, ACE2, ACO2, ACP3, ACTN1, ADAM10, ADAM15, ADAM17, ADAM9, ADAMTS13, ADCYAP1, ADGRB1, ADIPOQ, ADM, ADRA2A, AFP, AGT, AGTR1, AKT1, ALX3, ANAPC7, ANG, APC, APH1A,
APLP2, APOA1, APOB, APOBEC3A, APOBEC3G, APOE, APP, AR, ARAP3, ARSA, ASPM, ATG3, ATN1, ATP1B1, ATP2B4, ATXN3, AVPR2, B2M, BACE1, BAD, BAG6, BAIAP2, BCL2L1, BCL2L12, BCL6,
BID, BMPR1A, BPI, BRAF, BRCA1, BRMS1, BTC, C1QA, C1R, C3, C4A, C7, CA6, CACNA1A, CALD1, CALM1, CALR, CAMKK2, CAMP, CAPN1, CASC3, CASP3, CCDC142, CCL2, CCN2,
CCNE1, CCR5, CD14, CD207, CD2AP, CD34, CD3D, CD3E, CD4, CD44, CD46, CD55, CD69, CD74, CDC6, CDCP1, CDH1, CDH2, CDH23, CDH3, CDK4, CDK5, CDK5R1, CDK6, CDKN1A,
CDKN2A, CETN2, CFB, CFD, CFH, CFI, CFTR, CGB3, CHGB, CHRM3, CHRNA4, CIAPIN1, CLASP1, CLSTN1, CLSTN3, CNP, CNR1, COG4, COL17A1, COL1A1, COL1A2, COL5A1, COL9A3, CPAP, CPB2,
CR1, CR2, CRYAA, CSF2RB, CSK, CSN2, CST3, CTCFL, CTNNB1, CTSB, CTSL, CXCL8, CXCR4, CYBB, CYCS, CYP19A1, CYP21A1P, CYP21A2, CYP2E1, CYP2J2, CYP3A43, DCLRE1B, DCLRE1C, DCX, DDX3X,
DENND5A, DHX32, DIABLO, DLD, DMP1, DNA2, DNAJC1, DNASE2, DNM1, DNM1L, DNMT1, DNMT3A, DNMT3B, DRD1, DSG2, DST, DYSF, EEF2, EFNB2, EGFR, EIF4A3, EIF4G1, ELAVL1, ELN, ENAH,
EPCAM, EPPIN, EPS8, ERBB2, ERBB4, ERCC3, ERRFI1, ERVFRD-1, ESM1, ESR1, ESR2, ESYT2, EZH2, F13A1, F2, F2R, F3, F5, F9, FANCC, FBLN7, FBN1, FCGR1A, FCGR2C, FCGR3A,
FCGR3B, FEN1, FGA, FGF23, FGFR1, FGG, FHL2, FLT3, FN1, FYRD1, GAPDH, GH1, GIP, GLI2, GLRA1, GOLGA3, GP1BA, GP6, GPI, GRIN1, GRP, GSAP, GSN, GSPT1, GSPT2,
GTF2F1, GZMA, HBA1, HBB, HBEGF, HJURP, HLA-G, HMGN2, HNF4A, HP, HRG, HRH4, HSBP1, HSP90AA1, HSPA1A, HSPB1, HSPG2, HTT, HUS1, IAPP, ICAM1, IFIT1, IFIT5, IFNA2, IFNAR1,
IGF1, IGFBP1, IGFBP3, IGK, IGKV2-26, IHH, IL10, IL18, IL19, IL1RN, IL2, IL2RA, IL2RB, IL4, IL6, IL6R, IL9R, INPP5D, ITGA1, ITGA2B, ITGA5, ITGAM, ITGAV, ITGB1, ITGB2,
ITGB3, ITIH4, ITM2B, JAK3, KAT2A, KCNH2, KCNIP3, KCNMA1, KIF5B, KLK3, KMT2A, KPNA1, KPNA6, KPNA7, KRT18, KRT19, LAMA3, LAMC1, LAMC2, LDLR, LEP, LEPR, LIG1, LIMK1, LNPEP,
LRP1, MAD2L2, MAGOH, MAP2K1, MAP4K1, MAPT, MC1R, MCM2, MDM2, MET, MFGE8, MLH1, MLLT10, MMP13, MMP14, MMP7, MPO, MRPS16, MSH2, MT-CO1, MT3, MYBPC3, MYH10, MYLK2, NCAM1,
NCOA1, NCOR2, NCR3, NCSTN, NDEL1, NFKBIA, NOD2, NOLC1, NOTCH1, NPHS1, NPM1, NPPB, NR1I2, NR4A2, NRG1, NTNG1, NTNG2, NTS, NUCLEOLIN, OXSR1, OXTR, PAFAH1B1, PAK2, PARK7, PARP1,
PAWR, PCAT4, PCNA, PCSK9, PDCD6IP, PDHX, PEA15, PENK, PINX1, PIWIL2, PKMYT1, PLAT, PLAU, PLAUR, PLEC, PLG, PLOD1, PLOD2, PLOD3, PMEL, PODXL, POLA1, POLD4, POLH, POLN,
PPARGC1A, PRDX5, PRIM2, PRKCA, PRKCB, PRKCD, PRKCZ, PRL, PRLR, PRNP, PSAP, PSEN1, PSEN2, PSENEN, PSIP1, PSME1, PTBP1, PTGER2, PTGFR, PTH, PTK2, PZP, RAD1, RAD23B, RAD51B,
RAD51C, RAD9A, RANBP2, RASA1, RBM8A, RELA, RELN, REV1, REV3L, RNASEL, RNF2, RNU2-1, ROCK2, RPA1, RPE65, RPGR, RPS26, RPS3, RPS5, RPSA, RTN4, RTN4R, RUNX1, RUNX3, RYR2,
S100A4, S100B, SAR1A, SCARB1, SCN2B, SCNN1G, SEC31A, SERPINA1, SERPINA3, SERPINE1, SERTAD1, SFTPB, SFTPD, SIRT2, SKI, SLC6A4, SLIT2, SMAD4, SNCA, SPOP, SPP1, SPPL2A, SPPL2B, SRA1, SRC,
SREBF1, SREBF2, SRF, SRP72, SSB, SYT2, TARDBP, TBP, TERT, TFRC, TGFB1, TGFBI, TGM2, TGS1, THBS1, THYN1, TKFC, TLE1, TLR4, TLR9, TNFRSF10B, TNFRSF13C, TNFSF11, TNKS, TOM1,
TOMM70, TOP1, TP53, TPP2, TRAF6, TRB, TRD, TREML1, TTC31, TTN, TTR, TYK2, UBQLN4, UFM1, USH1C, UTS2, VASP, VDR, VEGFA, VEGFB, VIM, VIPR1, VTN, VWF, WARS1,
WASL, WRN, WT1, XIAP, YAP1, YARS1, ZFYVE16, ZNF24
